Granulocytes
Homo sapiens, miEAA, miRWalk Organs mature

microRNAs (8):
hsa-miR-146a-5p hsa-miR-148a-3p hsa-miR-19b-3p hsa-miR-20a-5p hsa-miR-214-3p hsa-miR-223-3p hsa-miR-520h hsa-miR-92a-3p
